Organism: Homo sapiens
Source: Harmonizome dataset TargetScan Predicted Nonconserved microRNA Targets
Set type: microRNA
Association: target gene-microRNA associations predicted using nonconserved miRNA seed sequences
Measurement: association by computational motif search

Genes (53):
- CNPY2 (canopy FGF signaling regulator 2)
- FBXO34 (F-box protein 34)
- PAK2 (p21 (RAC1) activated kinase 2)
- NPAT (nuclear protein, coactivator of histone transcription)
- TMEM38B (transmembrane protein 38B)
- PLD2 (phospholipase D2)
- SLC49A4 (solute carrier family 49 member 4)
- IRF1 (interferon regulatory factor 1)
- TMEM139 (transmembrane protein 139)
- MAP3K1 (mitogen-activated protein kinase kinase kinase 1)
- LST1 (leukocyte specific transcript 1)
- C3orf80 (chromosome 3 open reading frame 80)
- RNF150 (ring finger protein 150)
- NCOR2 (nuclear receptor corepressor 2)
- RRP36 (ribosomal RNA processing 36)
- TCEANC2 (transcription elongation factor A N-terminal and central domain containing 2)
- NCOR1 (nuclear receptor corepressor 1)
- CRACR2B (calcium release activated channel regulator 2B)
- SEMA3A (semaphorin 3A)
- SLC35E1 (solute carrier family 35 member E1)
- DUS4L (dihydrouridine synthase 4 like)
- TRIM27 (tripartite motif containing 27)
- FARP1 (FERM, ARH/RhoGEF and pleckstrin domain protein 1)
- HFE (homeostatic iron regulator)
- AMACR (alpha-methylacyl-CoA racemase)
- ZNF185 (zinc finger protein 185 with LIM domain)
- SFTPB (surfactant protein B)
- TET2 (tet methylcytosine dioxygenase 2)
- SAFB (scaffold attachment factor B)
- TXNDC5 (thioredoxin domain containing 5)
- MDM4 (MDM4 regulator of p53)
- CPSF7 (cleavage and polyadenylation specific factor 7)
- MORC3 (MORC family CW-type zinc finger 3)
- POLI (DNA polymerase iota)
- CLDN15 (claudin 15)
- LPP (LIM domain containing preferred translocation partner in lipoma)
- STARD13 (StAR related lipid transfer domain containing 13)
- HEATR6 (HEAT repeat containing 6)
- FN1 (fibronectin 1)
- TMEM123 (transmembrane protein 123)
- HNRNPA3 (heterogeneous nuclear ribonucleoprotein A3)
- ASTN1 (astrotactin 1)
- CALN1 (calneuron 1)
- STAG1 (STAG1 cohesin complex component)
- SHFL (shiftless antiviral inhibitor of ribosomal frameshifting)
- TXLNG (taxilin gamma)
- TCTN3 (tectonic family member 3)
- TPCN1 (two pore segment channel 1)
- UBR7 (ubiquitin protein ligase E3 component n-recognin 7)
- CTSC (cathepsin C)
- ST6GAL2 (ST6 beta-galactoside alpha-2,6-sialyltransferase 2)
- NT5C3A (5'-nucleotidase, cytosolic IIIA)
- INPP5E (inositol polyphosphate-5-phosphatase E)

Set: hsa-miR-887
microRNA 887. microRNAs (miRNAs) are short (20-24 nt) non-coding RNAs that are involved in post-transcriptional regulation of gene expression in multicellular organisms by affecting both the stability and translation of mRNAs. miRNAs are transcribed by RNA polymerase II as part of capped and polyadenylated primary transcripts (pri-miRNAs) that can be either protein-coding or non-coding. The primary transcript is cleaved by the Drosha ribonuclease III enzyme to produce an approximately 70-nt stem-loop precursor miRNA (pre-miRNA), which is further cleaved by the cytoplasmic Dicer ribonuclease to generate the mature miRNA and antisense miRNA star (miRNA*) products. The mature miRNA is incorporated into a RNA-induced silencing complex (RISC), which recognizes target mRNAs through imperfect base pairing with the miRNA and most commonly results in translational inhibition or destabilization of the target mRNA. The RefSeq represents the predicted microRNA stem-loop. [provided by RefSeq, Sep 2009] (NCBI Entrez Gene Database, 100126347)
Link: http://www.targetscan.org/cgi-bin/targetscan/vert_70/targetscan.cgi?mirg=hsa-miR-887
